# decreased poly(A) tail length

Organism: Schizosaccharomyces pombe
Source: PomBase single-locus phenotype annotations

A phenotype in which polyadenylated RNA molecules have poly(A) tails of that are shorter than normal.

Genes whose perturbation gives this phenotype (5):
- cid1 (terminal uridylyltransferase Cid1): cid1delta (deletion, Other) PMID:39333464
- cid13 (cytoplasmic poly(A) polymerase Cid13): cid13delta (deletion, gel electrophoresis) PMID:12062100
- edc1 (protein Edc1): edc1delta (deletion, Other) PMID:39333464
- exo2 (exonuclease II Exo2): exo2delta (deletion, Other) PMID:39333464
- lsm1 (mRNA-decapping complex subunit Lsm1): lsm1delta (deletion, Other) PMID:39333464

Identifier: FYPO:0002930
Synonyms: decreased polyA sequence length; decreased polyA tail length; reduced poly(A) tail length; short poly(a) tails
Parent terms: is a abnormal poly(A) tail length
